Organism: Homo sapiens
Source: Harmonizome dataset Pathway Commons Protein-Protein Interactions
Set type: interacting protein
Association: protein-protein associations from low-throughput or high-throughput protein-protein interaction data
Measurement: association by data aggregation

Genes (59):
SART1, RSRC1, DDX23, PRPF31, KPNA3, RUVBL2, PRPF8, WDR70, DHX15, SNRPE, CDC5L, PRPF19, PLRG1, LSM4, ISY1, EAPP, PRPF6, PPIH, NAA38, SNRPB, SNRNP27, BCAS2, RUVBL1, AAR2, TFIP11,
USP39, CD2BP2, SPTAN1, TTC27, DHX38, SNU13, UBC, SNRPD1, PPIL1, EFTUD2, AQR, APP, DHX35, ECD, CRNKL1, SNW1, PAXBP1, TAB1, TERF2IP, PPIE, CWC15, XAB2, UBA1, NRF1, NCDN,
SNRNP200, SNRPD3, SNRNP40, SNRPD2, ZNHIT2, C9orf78, SYF2, CCDC12, SNRPG

Set: TSSC4
tumor suppressing subtransferable candidate 4. This gene is one of several tumor-suppressing subtransferable fragments located in the imprinted gene domain of 11p15.5, an important tumor-suppressor gene region. Alterations in this region have been associated with the Beckwith-Wiedemann syndrome, Wilms tumor, rhabdomyosarcoma, adrenocortical carcinoma, and lung, ovarian, and breast cancer. This gene is located among several imprinted genes; however, this gene, as well as the pan-hematopoietic expression gene (PHEMX), escapes imprinting. This gene may play a role in malignancies and disease that involve this region. Several transcript variants encoding two different isoforms have been found for this gene. [provided by RefSeq, Jul 2014] (NCBI Entrez Gene Database, 10078)
Link: http://www.ncbi.nlm.nih.gov/gene/10078
